Organism: Homo sapiens
Source: miEAA, miRWalk GO mature

microRNAs (49):
- hsa-miR-1-3p
- hsa-miR-877-5p
- hsa-let-7a-5p
- hsa-miR-484
- hsa-miR-505-3p
- hsa-miR-331-3p
- hsa-miR-1909-5p
- hsa-miR-155-5p
- hsa-miR-335-5p
- hsa-miR-320a-3p
- hsa-miR-423-5p
- hsa-miR-186-5p
- hsa-miR-10a-5p
- hsa-miR-365a-3p
- hsa-miR-26a-5p
- hsa-miR-375-3p
- hsa-miR-215-5p
- hsa-let-7b-5p
- hsa-miR-16-5p
- hsa-miR-18a-5p
- hsa-miR-373-3p
- hsa-miR-17-5p
- hsa-miR-193b-3p
- hsa-miR-615-3p
- hsa-miR-378a-3p
- hsa-miR-222-3p
- hsa-miR-125b-5p
- hsa-miR-18a-3p
- hsa-miR-124-3p
- hsa-miR-15a-5p
- hsa-miR-744-5p
- hsa-miR-30a-5p
- hsa-miR-196a-5p
- hsa-miR-27a-3p
- hsa-miR-148b-3p
- hsa-miR-378c
- hsa-miR-181b-5p
- hsa-miR-98-5p
- hsa-miR-296-3p
- hsa-miR-92a-3p
- hsa-miR-192-5p
- hsa-miR-28-5p
- hsa-miR-652-3p
- hsa-miR-27b-3p
- hsa-miR-183-5p
- hsa-miR-93-5p
- hsa-miR-7-5p
- hsa-miR-605-5p
- hsa-miR-99a-5p

microRNA set: GO0048208 copii vesicle coating
